Cell type: Adipose progenitor cell, Abdominal adipose tissue
Species: Homo sapiens
Database: CellMarker 2.0
Papers: DLK1(PREF1) is a negative regulator of adipogenesis in CD105+/CD90+/CD34+/CD31-/FABP4- adipose-derived stromal cells from subcutaneous abdominal fat pats of adult women. Stem cell research 2012 (PMID 22640926)
Tissue: Abdominal adipose tissue
Condition: normal

Marker genes (1):
- DLK1 (delta like non-canonical Notch ligand 1): experiment (PMID 22640926)
